fibroblast growth factor receptor activity
Xenopus tropicalis, Gene Ontology annotations

Combining with a fibroblast growth factor receptor ligand and transmitting the signal across the plasma membrane to initiate a change in cell activity.

Identifier: GO:0005007
Synonyms: FGF receptor activity; FGF-activated receptor activity; FGFR; fibroblast growth factor-activated receptor activity
Parent terms: is a transmembrane receptor protein tyrosine kinase activity
Aspect: molecular function
Evidence codes: IBA biological aspect of ancestor; IEA electronic annotation

Genes annotated directly (1):
- fgfrl1 (fibroblast growth factor receptor like 1): enables, IBA

Genes annotated directly: enables, IEA; IBA (4):
- fgfr4 (fibroblast growth factor receptor 4)
- fgfr3 (fibroblast growth factor receptor 3 (achondroplasia, thanatophoric dwarfism))
- fgfr1 (fibroblast growth factor receptor 1)
- fgfr2 (fibroblast growth factor receptor 2)
